Myeloid cell, Prostate, Prostate Cancer
Homo sapiens, CellMarker 2.0

Cell Ontology: CL:0000763
Papers: Single-cell analysis of human primary prostate cancer reveals the heterogeneity of tumor-associated epithelial cell states. Nature communications 2022 (PMID 35013146)
Tissue: Prostate
Condition: Prostate Cancer

Marker genes (3):
- APOE (apolipoprotein E): experiment (PMID 35013146)
- IL1B (interleukin 1 beta): experiment (PMID 35013146)
- LYZ (lysozyme): experiment (PMID 35013146)
